RPS15AP25 (Homo sapiens): relations recorded in curated interaction databases

RPS15AP25 interacts with CAND1 (BioGRID) [PMID 21145461]; CUL1 (BioGRID) [PMID 21145461].